Organism: Homo sapiens
Source: Probes & Drugs

Targets (4):
- RORC (RAR related orphan receptor C): biochemical pActivity 4.97
- REP: biochemical pActivity 5.05
- NOD1 (nucleotide binding oligomerization domain containing 1): biochemical pActivity 5.76
- TNF (tumor necrosis factor): biochemical pActivity 5.43

Compound: SARS-CoV-2-IN-60
